Organism: Rattus norvegicus
Source: Gene Ontology annotations
Aspect: molecular function
Evidence codes: EXP inferred from experiment; IBA biological aspect of ancestor; IDA direct assay; IEA electronic annotation; IMP mutant phenotype; ISO sequence orthology; ISS sequence or structural similarity; TAS traceable author statement

Genes annotated directly (17):
- Plcd4 (phospholipase C, delta 4): enables, IDA PMID:8550568; EXP PMID:8550586; IEA; IBA; 1 more
- Plcb2 (phospholipase C, beta 2): enables, IMP PMID:9860142; IEA; ISS; IBA; 1 more
- Plch2 (phospholipase C, eta 2): enables, IEA; ISO
- Plcb1 (phospholipase C beta 1): enables, IDA PMID:15159145; EXP PMID:8454637; IEA; IBA; 1 more
- Ccl5 (C-C motif chemokine ligand 5): enables, ISO
- Plcg1 (phospholipase C, gamma 1): enables, IDA PMID:7531435; TAS; IEA; IBA; 1 more
- Plcl2 (phospholipase C-like 2): enables, IEA; IBA
- Plcz1 (phospholipase C, zeta 1): enables, IEA; ISS; IBA; ISO
- Plcd1 (phospholipase C, delta 1): enables, EXP PMID:16000311; IDA PMID:9287165; IEA; IBA; 1 more
- Ccr1 (C-C motif chemokine receptor 1): enables, ISO
- Plcl1 (phospholipase C-like 1): enables, IEA; IBA
- Plcb3 (phospholipase C beta 3): enables, IDA PMID:8454637; IEA; IBA; ISO
- Plcd3 (phospholipase C, delta 3): enables, IEA; ISO
- Plcg2 (phospholipase C, gamma 2): enables, IDA PMID:2557343; IEA; ISS; IBA; 1 more
- Plch1 (phospholipase C, eta 1): enables, IEA; ISO
- Plcb4 (phospholipase C, beta 4): enables, IEA; ISS; IBA
- Plce1 (phospholipase C, epsilon 1): enables, IDA PMID:11179219; IEA; ISS; IBA; 1 more

GO term: phosphatidylinositol-4,5-bisphosphate phospholipase C activity
Catalysis of the reaction: a 1,2-diacyl-sn-glycero-3-phospho-(1D-myo-inositol-4,5-bisphosphate) + H2O = 1D-myo-inositol 1,4,5-trisphosphate + a 1,2-diacyl-sn-glycerol + H+.
Identifier: GO:0004435
Synonyms: 1-phosphatidylinositol-4,5-bisphosphate phosphodiesterase activity; phosphatidylinositol-4,5-bisphosphate phospholipase C-type activity
Parent terms: is a C-type glycerophospholipase activity
